# histone H2B deubiquitinase activity

Organism: Rattus norvegicus
Source: Gene Ontology annotations
Aspect: molecular function
Evidence codes: IEA electronic annotation; ISO sequence orthology; ISS sequence or structural similarity

A histone deubiquitinase that cleaves ubiquitin from a histone H2B protein to which it is conjugated.

Genes annotated directly (5):
- Usp7 (ubiquitin specific peptidase 7): enables, ISS; ISO
- Usp36 (ubiquitin specific peptidase 36): enables, IEA; ISO
- Usp3 (ubiquitin specific peptidase 3): enables, ISO
- Usp22 (ubiquitin specific peptidase 22): enables, ISO
- Usp49 (ubiquitin specific peptidase 49): enables, IEA; ISO

Identifier: GO:0140936
Parent terms: is a histone deubiquitinase activity
